Smarcc1 (SWI/SNF related BAF chromatin remodeling complex subunit C1)
Mus musculus, TransmiR v3, ChIP-seq

Level 1: binding at a predicted promoter (65):
mmu-mir-101c, mmu-mir-12180, mmu-mir-12187, mmu-mir-12191, mmu-mir-12192, mmu-mir-12193, mmu-mir-12197, mmu-mir-12202, mmu-mir-12206, mmu-mir-125b-1, mmu-mir-138-2, mmu-mir-146b, mmu-mir-151, mmu-mir-15a, mmu-mir-16-1, mmu-mir-1907, mmu-mir-1932, mmu-mir-1942, mmu-mir-1945, mmu-mir-1946b, mmu-mir-1970c, mmu-mir-204, mmu-mir-219a-1, mmu-mir-3058, mmu-mir-3083b,
mmu-mir-3086, mmu-mir-331, mmu-mir-338, mmu-mir-3473c, mmu-mir-3569, mmu-mir-5104b, mmu-mir-5119, mmu-mir-5121, mmu-mir-5129, mmu-mir-5135, mmu-mir-5136, mmu-mir-5615-1, mmu-mir-5615-2, mmu-mir-5620, mmu-mir-5627, mmu-mir-6236, mmu-mir-6374, mmu-mir-6386, mmu-mir-6546, mmu-mir-6769b, mmu-mir-6899, mmu-mir-6929, mmu-mir-6973a, mmu-mir-6991, mmu-mir-6999,
mmu-mir-701, mmu-mir-7038, mmu-mir-7045, mmu-mir-7053, mmu-mir-7065, mmu-mir-707, mmu-mir-718, mmu-mir-7237, mmu-mir-762, mmu-mir-7671, mmu-mir-8091, mmu-mir-8092, mmu-mir-8105, mmu-mir-8109, mmu-mir-8120

Level 2: binding at a promoter supported by high-throughput data (270):
mmu-mir-6986, mmu-mir-7039, mmu-mir-5616, mmu-mir-30d, mmu-mir-3535, mmu-mir-7082, mmu-mir-1931, mmu-mir-3618, mmu-mir-7665, mmu-mir-101a, mmu-mir-6353, mmu-mir-30c-2, mmu-mir-501, mmu-mir-7651, mmu-let-7a-2, mmu-mir-7682, mmu-mir-6946, mmu-mir-7042, mmu-mir-1306, mmu-let-7a-1, mmu-mir-7060, mmu-mir-6967-1, mmu-mir-1902, mmu-mir-5098, mmu-mir-1249,
mmu-mir-677, mmu-mir-148b, mmu-mir-877, mmu-mir-28a, mmu-mir-693, mmu-mir-706, mmu-mir-1927, mmu-mir-8094, mmu-mir-423, mmu-mir-7061, mmu-mir-8097, mmu-mir-3474, mmu-mir-7231, mmu-mir-5125, mmu-mir-6948, mmu-mir-6988, mmu-mir-7036a, mmu-mir-7669, mmu-mir-7024, mmu-mir-30c-1, mmu-mir-3084-1, mmu-mir-33, mmu-mir-3094, mmu-mir-6997, mmu-mir-7657,
mmu-mir-5046, mmu-mir-7051, mmu-mir-3068, mmu-mir-7009, mmu-mir-700, mmu-mir-3473f, mmu-let-7f-1, mmu-mir-7647, mmu-mir-27b, mmu-mir-5618, mmu-mir-6908, mmu-mir-719, mmu-mir-6930, mmu-mir-1981, mmu-mir-7670, mmu-mir-1192, mmu-mir-7036b, mmu-mir-6516, mmu-mir-6920, mmu-mir-7075, mmu-mir-1843b, mmu-mir-3084-2, mmu-mir-709, mmu-mir-7008, mmu-mir-8093,
mmu-mir-6916, mmu-mir-207, mmu-mir-146a, mmu-mir-546, mmu-mir-23b, mmu-mir-24-1, mmu-mir-3101, mmu-mir-3109, mmu-mir-6954, mmu-mir-7672, mmu-mir-362, mmu-mir-6947, mmu-mir-7654, mmu-mir-26b, mmu-mir-1839, mmu-mir-687, mmu-mir-1893, mmu-mir-7013, mmu-mir-7238, mmu-mir-532, mmu-mir-7050, mmu-mir-301a, mmu-mir-6937, mmu-mir-1960, mmu-mir-6956,
mmu-mir-7a-1, mmu-mir-29b-2, mmu-mir-3473e, mmu-mir-7027, mmu-mir-6960, mmu-mir-7063, mmu-mir-1938, mmu-mir-6979, mmu-mir-7015, mmu-mir-29c, mmu-mir-15b, mmu-mir-343, mmu-mir-6925, mmu-mir-692-1, mmu-mir-6905, mmu-mir-3091, mmu-mir-5133, mmu-mir-7648, mmu-mir-32, mmu-mir-1955, mmu-mir-30e, mmu-mir-3060, mmu-mir-6990, mmu-mir-664, mmu-mir-6996,
mmu-mir-6963, mmu-mir-3572, mmu-mir-6976, mmu-mir-6399, mmu-mir-5106, mmu-mir-6928, mmu-mir-8108, mmu-mir-3097, mmu-mir-6912, mmu-mir-6933, mmu-mir-1b, mmu-mir-128-1, mmu-mir-3108, mmu-mir-3103, mmu-mir-6931, mmu-mir-7655, mmu-let-7g, mmu-mir-6945, mmu-mir-30a, mmu-mir-7046, mmu-mir-7073, mmu-mir-1967, mmu-mir-6897, mmu-mir-6407, mmu-mir-320,
mmu-mir-3064, mmu-mir-6998, mmu-mir-340, mmu-mir-3061, mmu-mir-6907, mmu-mir-3473g, mmu-mir-7212, mmu-mir-9769, mmu-mir-8112, mmu-mir-6958, mmu-mir-7663, mmu-mir-1982, mmu-mir-6943, mmu-mir-686, mmu-mir-704, mmu-mir-6942, mmu-mir-103-2, mmu-mir-7069, mmu-mir-5122, mmu-mir-7071, mmu-mir-7021, mmu-mir-7074, mmu-mir-5623, mmu-mir-7031, mmu-mir-8106,
mmu-mir-7666, mmu-mir-7677, mmu-mir-6984, mmu-mir-702, mmu-mir-7019, mmu-mir-1892, mmu-mir-6919, mmu-mir-7064, mmu-mir-7219, mmu-mir-6914, mmu-mir-5130, mmu-mir-5621, mmu-mir-3077, mmu-mir-7006, mmu-mir-7225, mmu-mir-7090, mmu-mir-8102, mmu-mir-186, mmu-mir-3473a, mmu-mir-16-2, mmu-mir-219c, mmu-mir-7017, mmu-mir-6968, mmu-mir-7026, mmu-mir-1958,
mmu-mir-8104, mmu-mir-491, mmu-mir-7012, mmu-mir-8115, mmu-mir-7652, mmu-mir-7001, mmu-mir-5131, mmu-mir-7079, mmu-mir-6951, mmu-mir-6915, mmu-mir-3092, mmu-mir-5624, mmu-mir-6900, mmu-mir-6993, mmu-mir-140, mmu-mir-678, mmu-mir-7089, mmu-mir-1898, mmu-mir-6910, mmu-mir-7227, mmu-mir-7675, mmu-mir-6418, mmu-mir-5132, mmu-mir-744, mmu-mir-326,
mmu-mir-7650, mmu-mir-7081, mmu-mir-6898, mmu-mir-26a-2, mmu-mir-3098, mmu-mir-6975, mmu-mir-6964, mmu-mir-8101, mmu-mir-505, mmu-mir-188, mmu-mir-5619, mmu-mir-7016, mmu-mir-7033, mmu-mir-6371, mmu-mir-3112, mmu-mir-1930, mmu-mir-7659, mmu-mir-5710, mmu-let-7i, mmu-mir-103-1, mmu-mir-6994, mmu-mir-100, mmu-mir-7087, mmu-mir-350, mmu-mir-1933,
mmu-mir-1191a, mmu-mir-7057, mmu-mir-7022, mmu-mir-6904, mmu-mir-3473d, mmu-mir-3066, mmu-mir-761, mmu-mir-1956, mmu-mir-7068, mmu-mir-1894, mmu-mir-574, mmu-let-7d, mmu-mir-3087, mmu-mir-1291, mmu-mir-6896, mmu-mir-5123, mmu-mir-1929, mmu-mir-219b, mmu-mir-6966, mmu-mir-500
